Transcription factor: MIXL1 (Mix paired-like homeobox)
Species: Homo sapiens
Database: ChEA3 tissue library, muscle
Content: genes co-expressed with the factor in samples of this tissue

Co-expressed genes (300):
RP11-484L7.1, RP13-93L13.2, AC005752.10, DCD, RP11-483E23.3, MMAB, SLC60A2P1, ARHGEF26, SHH, SCYL3, RIT1, RGS16, SPATA17, SPATA4, ZNF688, RPS23P8, PLD5, CCNI2, RP11-567B20.2, KATNBL1P1, RP11-691N7.6, RP11-324H7.1, RPS6P7, SRGAP1, HTATSF1P1,
CSAG1, RP11-24B13.2, Z97634.3, RP11-354K4.1, AC006509.7, RP11-358L22.2, RP5-994D16.11, SIX3, EYA1, ANKRD13D, RP11-290O12.1, UBXN6, RP11-179A10.2, SOX2, VSX2, MSR1, RPS20P2, PCDHA1, OR8V1P, RPS20P35, RAX, ZNF333, CSAG3, RP11-390K5.1, RP11-113I24.1,
AC016700.6, CAPN12, RP11-107P7.2, GARIN2, OPRPN, RP11-563H6.1, CRB1, OR6C71P, OR5T3, BEX3, VN1R36P, OR7E41P, MTND6P10, CH507-152C13.3, RAB28P1, CTC-575D19.1, MYADML, RP5-928E24.4, SPACA1, AC012497.2, FABP5P4, OR52J1P, VN1R31P, HNRNPA1P40, RPL39P3,
ZNF397, CTD-2062F14.2, RP1-190J20.2, NANOGNBP1, DAPL1, RBM22P2, RHD, RGS12, RP11-344L13.1, BLOC1S3, PCDHA5, OTX2, RP11-761N21.2, RPL41P2, RPSAP48, TBR1, RP11-694O4.1, RIC8B, LCMT2, PLSCR5, AL031601.5, AC005255.3, RP11-328L11.1, AP000619.5, RP11-1217F2.18,
CRABP1, RP11-5K16.3, MTND1P23, RP11-154D6.2, ZNHIT1, BEX1, EXPH5, PAX6, MTND2P7, TMEM144, RP11-180I4.1, RP11-419N10.6, HDHD3, LYPD4, OR5F1, ATOH7, GPM6A, NEUROD1, B3GAT2, OR4U1P, FZD3, MTND2P6, BCL11A, POU4F2, CTD-2224J9.4,
RP11-628J14.1, RP6-166C19.22, SLC3A1, FSCN3, RP11-1217F2.17, TYR, APOOP1, MTND6P13, OR6C74, STK31, NF1P3, ZNF280B, CTB-186H2.2, CST8, CMTM7, GCNT4, STPG1, CTD-3020H12.3, OR4K2, RP11-864N7.1, ZNF462, PRRG3, RP11-543F8.3, DPP6, PLAG1,
RFC3P1, OR5M12P, RP3-499B10.3, EEF1A1P31, H3P36, CDIN1, CNNM2, BEX4, KAT7, OR6C64P, CMB9-22P13.1, APOBEC3D, MLLT3, CD37, VN1R17P, PAQR8, PRRT2, HMGB1P47, RP11-468N14.1, H4C3, AC073055.2, CTD-2272G21.1, CU104787.1, LDLRAD2, PPM1K,
ANK3, IGKV3D-25, HNRNPDP2, RP3-416J7.1, AC009313.2, LL22NC03-30E12.10, MC4R, RP11-404E12.1, CYP2C44, AC026271.5, BTBD7P1, SLC24A2, FGF19, RP11-93O17.2, OR4K15, TTR, RPS29P24, CTD-2521M24.4, BIRC7, AMER3, CEND1P1, H3P6, OR7E103P, RP5-1193P9.4, MARCKSL1P2,
B3GNTL1P1, PTAFR, OR4P4, OR2AH1P, RP11-617J18.1, MT-CYB, TCEAL5, CPEB1, CFC1B, RTL8A, SLC18A3, LIPH, MAGEA3, CTRL, OR5BC1P, CEP41, RP11-185J20.2, PCDHB1, GALP, RFKP2, NEUROG1, RAPGEF4, PTMA, OR4K12P, AGGF1P5,
EI24, GJD2, SLC26A4, RP11-617O8.1, RPL21P9, RP11-331O9.2, OR8H2, GP1BB, CCDC74BP1, RP3-468B3.4, HES5, MTND6P17, GAGE12H, EFNA5, OR4K16P, RP11-123C21.2, OR6K5P, FEZF1, OR4A3P, OR6C76, OR6D1P, HS3ST1, H4C15, RP11-274E7.1, OR5M14P,
ZNF738, MAGEA12, RP11-208C17.4, OR5A1, CST12P, COMMD4, MIR1915HG, RPS26P30, HMGB3P5, CELF4, OR4G11P, SPINT2, KLHL7, TAGLN3, OTX1, ZNF286B, RP11-373N24.2, RP11-983G14.5, RP11-769N22.2, USP51, KIF18BP1, AP000568.2, LHX2, FAHD2CP, LRRC4C,
RP4-724P12.2, NKAIN4, RNFT2, RP11-38O23.4, PDE6D, FGF8, YWHAZP8, MRPS33P4, NKAIN3, RPS29, OR51V1, OR4K6P, AC079776.6, ZNF285, FBLL1, TOMM6, RP11-647P12.2, LYRM1, IFITM3, OR4C49P, LLPHP1, RP11-955H22.4, SAG, GEMIN6, RP11-101B14.1
